Organism: Homo sapiens
Source: Enrichr library TargetScan microRNA 2017
Set type: predicted targets of a microRNA
Resource: http://www.targetscan.org/

Genes (1841):
CCDC18, MUC1, BLTP3A, PKNOX2, RGS5, EMB, ZNF257, CTDSP1, OCSTAMP, SLC39A13, KITLG, CALML4, CSRNP3, ADAMTS3, PCDHA2, GATC, PLEKHG1, CASP10, PHYHIPL, ARFGEF1, SOX11, LYPD6, CUX1, ADCYAP1R1, ZNF518B,
TMEM106B, GPD2, ABHD13, SLITRK4, FOXP2, PCDHA6, L2HGDH, ZNF705A, ITCH, PCSK1, RHOG, HS3ST5, PRKD3, TBC1D20, CBFA2T2, RASA4, TSPAN2, SBNO1, PPP1CB, RNASE4, FAR1, SOD2, XPNPEP3, CLMN, IGSF1,
TMEM120B, SH3BP2, PA2G4, UGT2B10, RRAD, ZBTB46, ATP6V1A, IFFO2, NEBL, HCLS1, HEYL, WNT2B, FUT9, CCDC87, RC3H1, KLF6, DPH6, VSTM4, MAP3K21, CLEC4M, GARIN4, ATP6V0A1, RAB8A, ZMYND11, CEMIP2,
OTX2, KCNJ1, NSD2, CTSB, TMEM130, C2CD2, FGF2, NOD1, AIPL1, HNRNPU, DHCR24, DICER1, ZBTB33, MARCO, NBPF11, NCMAP, SLC26A2, ZNF300, PRMT2, CBX2, CHST6, BEND4, ADGRE2, HMGB2, QKI,
ANO5, SLC25A28, RASSF6, ACAP3, EIF2S1, CEP126, E2F2, SFXN1, GMPR2, CUBN, C5orf63, IRF8, RAB5B, RIPPLY1, FAM124B, IL12RB2, PDE12, FBXO16, BTN1A1, TWSG1, KLHL24, WWC3, CDC42BPA, C14orf119, OSGIN2,
ZNF25, TXNL4B, DNAJC12, GFOD1, CASP2, ACAP2, DPPA4, SLK, NATD1, TBC1D14, SMURF1, CD59, ITGAL, DLX6, FZD1, SPRED2, ERI1, NBEA, KLHDC8B, PRDM16, SSH1, MYT1, TPM1, PAQR5, AP5Z1,
PHF24, DHX8, B3GNT3, POLR3A, DPF2, EEIG2, PLPP6, AICDA, FNBP1, COL4A3, KRT82, HMGB3, RABEP1, FKBP5, ARID5B, ENPP6, GCC2, PSMD3, USH1G, SEC14L2, ABLIM1, FANCM, ZNF785, LRAT, DMRT3,
GPC6, UTP20, RHOF, SEZ6L, JCAD, ALDH9A1, GRIP2, RIMS3, ZNF460, KRTAP4-4, ERLIN2, SH2D5, ZNF529, RBFOX2, KRTAP1-5, REEP5, GAB3, ADIPOQ, ST3GAL3, FOXP1, TRAF7, CREB3L3, RDH11, PDCD2, PAFAH1B2,
RAB22A, LRPAP1, MLF2, MYO5A, SHISA9, GCNT1, TENM1, ATXN1, ARMCX2, FES, MAPKAPK2, MBOAT7, B3GALNT2, COBLL1, TSPAN11, CHST11, ARL8A, IL15, MPZL1, SLC30A4, CCDC148, RABL3, ZNF654, KNOP1, MIER3,
PAQR4, ETV1, PCDHA5, SPATA6, CSRNP2, FOXL1, CREG1, BRWD3, EDDM3A, VAPA, CYBRD1, RILP, TMEM167A, COL21A1, LIMS1, NUDT16, SYT14, VCF1, AP2B1, MTR, VTI1A, KIAA0825, LIFR, NAA38, NHLH2,
EIF4A2, FAM20B, FNDC3B, NPTX2, BCL2L2-PABPN1, MYOCD, NEIL1, ZNF449, C9orf72, TMEM185B, CREBL2, CHIC1, PIWIL1, APOBEC4, NDC1, SLC5A3, WNT5A, GRSF1, ASTN2, RGS6, ACTBL2, CD300E, UPK3BL1, URM1, RPRD1A,
SMC6, SLC14A1, ACSL6, B4GALT4, STXBP4, RELN, NETO2, SF3B3, MRPL52, USH1C, PMEPA1, STMN3, NGLY1, SCYL3, LGI2, ZNF555, DCLRE1C, ANKRD12, TSTD2, SLFN5, ZNF280D, TRAF3, ZBTB39, PSMG4, LINC02915,
CD274, FAM133A, CEP350, TRIP11, BEND2, FGFRL1, H2BW2, MISP, PRKCA, NR2C2, GDAP1, KANSL2, TDP1, HIRA, SLC11A2, VIPAS39, KIF5C, SLC24A4, USP47, FBN1, MID2, AK7, ATP11A, TFCP2L1, PARP8,
PTGER3, MAGEA9, NEURL1, TSEN2, LMOD3, TRANK1, DTX4, TPRG1L, NEMP2, ZBTB41, KLF13, ZNF277, CAND1, ZXDA, SMURF2, GOSR1, FERMT3, PTCD1, SPIRE1, MFN2, KREMEN1, TMED5, FBXO45, C10orf67, DDIT4,
SLC39A8, GNL3L, TMX1, CAPN13, PDE5A, FBLN1, MC2R, PCDHA1, PCYT1B, KRT1, SLC12A6, PRSS35, ZNRF1, RASSF5, ESR1, GDAP2, SPAG16, PAX7, SPRING1, APOL4, FAM216B, RPS6KA5, SMAD9, NYAP2, PTPRK,
CASK, ATP10D, MDFIC, VHL, BTN3A1, ADAMTS17, CHTF8, ZHX3, VIRMA, LYZ, NTRK2, EPB41L1, ZNF215, IL16, DOCK4, PAG1, GALK2, CENPQ, AGTR2, FOXO3, VXN, TGFA, CYP2C9, CUL2, ZBTB6,
UHMK1, FLT1, CLHC1, ASPH, PCDHAC2, FGF5, NAV1, EFCAB13, NPRL3, MARCHF1, ERC1, OCRL, TMEM214, UBR7, MRTFB, C1orf105, WDR7, NAXD, ZNF577, MCAM, PITPNM3, CCDC50, ELAPOR1, MRPL42, PGK1,
MPPED2, FAM228A, RPL37, SLBP, CRKL, SKI, SETD3, NKAIN3, SLC44A1, SYNPO, IVD, MYO10, SLC7A8, ACER3, ERAP1, SLC24A1, BRCC3, NELL2, CELF3, BTN2A2, ZNF618, G6PC1, CMTM3, COMMD5, ZMAT3,
ARHGEF28, DRD2, CCN4, TMEM260, KIF3C, GPR155, HCFC1, NFYB, FOXN3, ELF5, PPARGC1B, USP43, BMF, CLSTN2, CHAC1, PDPR, BCL2L15, NMUR1, HHLA1, TMEM11, MEGF9, VPS13C, SLC30A8, ZBTB49, POLR2J2,
RBMS2, PNRC2, FAM169BP, SAMD5, STK25, EFHC1, SYNPO2, MMRN1, STEAP4, DDHD1, ZFAND5, ZNF273, NBPF14, CASP9, MMP25, ZNF239, TMEM216, RASGRP3, SAMTOR, SH3TC2, TRIM10, ZNF737, MAP3K13, KCNJ15, DSC2,
ZNF217, DTWD2, CDC40, MBD4, BET1L, C9orf85, RUNX1T1, RAMAC, ALG10B, CEP44, ZNF587, CPLX2, SDHD, DNM3, BAG1, ZNF827, SPCS3, SCN3B, PPP1R9A, SUFU, PCDHA7, HIF1AN, RAPH1, ALKBH5, LINC03122,
NUDT16L1, RS1, TREM1, PCDHA8, MID1, WT1, PDCD1LG2, TLCD4, TPMT, PDK3, P2RY8, YWHAB, GTF3C4, MGA, ARHGAP28, NSD1, CIPC, POLR2D, NKD1, FAM135B, NUFIP2, ALDH1A2, AGPAT4, KCNA1, KCTD21,
WFDC6, SIK1, CHML, KANSL3, TMEM101, PLD2, LYRM4, SERPIND1, CCND1, TBC1D24, ACVR1C, ARHGAP26, TNFSF15, NOS3, RBM33, TMBIM6, DCLRE1B, SLC25A30, RAB11FIP2, KCNT2, LYPLA2, C1QTNF6, ST8SIA3, AKR7L, NFAM1,
ADRA1D, SERPINB13, SYTL5, TMEM44, BTBD3, OTOP2, ETNK1, DGKE, RHEB, SS18L1, HMGN4, EDNRB, NEUROD4, ATP8B3, C1QTNF5, SPRED1, GABPB1, FAM131B, ARPC5, PMP2, STOX1, USP31, TBC1D4, ADAM22, NLRP3,
FXYD6, IGF2R, PIGM, RFT1, CTSS, KIF1B, PRF1, OLFML2A, SH2D1A, AMMECR1L, NFYA, SPARC, BRD4, LRRC15, TIFAB, VPS41, ZNFX1, CHD6, NUMB, TMEM87B, DCC, SAMD9L, CFAP91, DCANP1, PTPRR,
RNF145, PYROXD1, IL6R, TRIM35, MIR646HG, MFRP, KRTAP5-10, POU2F1, MLYCD, SPR, EFCAB14, LYSMD2, SETD5, SHOC1, SLC36A1, TNFSF10, ASB16-AS1, PPP1R9B, RASSF10, LRRTM4, IDS, MUC21, ANKRD33B, CDK18, DPYSL5,
TRIM73, REG3G, DOP1A, GAB2, BRWD1, RAB11FIP1, LIX1, CAMKK2, RAB27A, PCSK5, SH3BP4, NCAN, WASHC2C, DNTT, MAGI2, SPATA31D4, FUT1, NLN, PHF20L1, SLC16A7, PATE2, GPX8, SPAG9, DHX40, VASH2,
FBXO6, EDAR, CAVIN2, SHLD2, ZNF704, WDR37, ABR, TACR1, RPUSD2, UBN2, RBFA, ZNF589, CD109, SLC2A13, NEXN, KLF3, SEMA3A, OR2H1, TMEM164, MIMS1, MLPH, ECE1, CALCA, MICOS10, GREB1,
RAPGEF6, SLC7A2, STK16, FAABTP, TMEM248, CRNKL1, DENND1A, GNG2, POLR2J3, EFR3B, POLR1F, LRIG2, GDF10, ASB4, ANKRD20A3P, RBM11, HTR2C, COMMD9, SRPRB, PVR, PPM1A, F13A1, TOX4, ARHGEF38, PRKAA2,
CCDC149, KCNE3, MEAF6, KCNS2, FOXN2, SERPINB4, TMEM258, TENM4, BCL2L11, SPATA31D3, ATG5, RNF41, TJP1, SLC4A8, ZWINT, RNF224, GPR52, ENTPD1, STMN2, AP3M2, HDDC3, ATP4A, B3GNT9, COX20, S100A7A,
FLOT2, MROH1, DENND5B, TUB, ASB13, SERPINB3, ARHGAP29, DSTYK, SLC25A13, SLC2A1, SPTB, EPB41L5, HOXA1, MET, CHURC1, ADAT2, KCNQ3, XCL1, PARS2, SAR1A, EFCAB3, CD84, KCNJ2, GID4, ITK,
CLYBL, KLHL26, LMO4, DFFB, UBE2L3, CPSF6, TCP10L2, HIPK2, HIC2, GPRIN1, PARD3, SLC5A6, YPEL1, KCTD10, NEDD8, ARHGAP32, AAK1, SIRT1, ABI2, TLCD3A, PYCR3, THRB, ZNF230, TJP2, CADPS2,
BCLAF3, ZZZ3, LRP2BP, CDC42EP1, RWDD4, ST3GAL5, ADGRL1, ARIH1, ITM2C, PIP5KL1, LRIT2, FFAR4, PSMD5, FOXP4, CNGA2, KDM4C, NECTIN4, PNMA3, SLC22A13, PHF14, SLC12A5, TVP23A, LMO3, SAP30BP, TBCEL,
SASH1, MSRB3, ITPR2, ELMOD1, DNAJC5, BMP8A, LINC02693, FRMPD4, KLF9, IFI30, PPP2R2A, CKAP4, TIGAR, NPW, ENDOD1, BBS5, FLRT2, RFK, PGM2L1, NFKBIZ, SEPTIN11, DSG2, A1CF, SYS1, INKA2,
STAT5B, IGSF11, SSX3, CDK2, H6PD, NBPF3, CYP7B1, ATG7, FGF9, TM4SF18, PPP2R1B, INSC, NMNAT2, RAP2C, MTX3, TMEM43, C19orf47, ZNF718, TNFSF14, PHTF2, PPIL6, CAV1, MPV17L, RADX, PLAAT5,
SH3PXD2B, L3MBTL3, RAD23B, SMOC2, HPCAL4, PCLO, LRRC75A, OSBPL6, ADIPOR2, CDH6, EPM2AIP1, TRIM40, MCFD2, TRAPPC8, EPDR1, VPS13A, CDK10, CCDC3, ITGB8, FOXN4, IGDCC4, DIDO1, ENY2, LILRA6, VPS37A,
LUZP1, MTRR, SLCO2A1, TNS3, MXD1, ACOT13, KRTAP5-11, ZBTB40, SEMA3E, TBL1X, PTPN11, SLC41A2, CCDC15, SLC8A2, TMEM140, ADAM28, LCE1A, CCSER1, BTRC, QNG1, HYCC2, ZNF559-ZNF177, TP53INP2, LHFPL3, HMOX2,
COQ9, PRCD, TMED7, ALPK3, KLHL6, ITSN1, STRN, RALGPS1, GRIN3A, OCLN, GMFB, ALDH5A1, CYP4F22, MPHOSPH6, FIBIN, LGMN, NEXMIF, ALDH1L2, AGFG2, ZNF776, C1orf116, CCT5, ZNF135, TPRG1, PRR9,
SLAIN1, HS3ST2, APPBP2, GIPC3, RELL1, TNPO1, ANKRD13A, HAUS3, CREBRF, HTT, ZNF544, RHBDD1, MKLN1, RDX, MRPS18C, APOLD1, KIAA1328, SUSD4, TRIM67, UNC5CL, KRT15, GRK3, DTWD1, MAP3K14, RIGI,
CASP14, IRX2, DCP2, NANOS1, DSG3, ERICH1, STUM, ZCCHC3, ARSB, TMEM132B, FRYL, MICU1, TACR2, CALCOCO2, NUDT10, OGN, ZNF614, FNIP1, MAPK1IP1L, LMAN1, PNPT1, CUL3, FGF11, NFIB, KCNIP4,
WIPF2, SMAP1, SEC23B, GFER, RAB3B, ARAP2, CBX5, PHLPP2, TRIM64B, PCDHA4, PERP, RALGAPA2, NIPAL4, ZEB1, BRK1, MBP, GNRHR, SH3BP5L, VAMP4, URB1, FOXK1, ZNF81, MFAP3, IL13RA1, STXBP1,
OBI1, ROBO2, RNF121, SORD, DYNLT3, ZNF282, RND3, LAMTOR5, RNF38, TMTC3, TSPAN18, SIGLEC1, FAM229B, FKTN, LEPROT, BNC2, EPHX3, TARDBP, OR51E1, WNK3, SGO1, KLHL27, CLOCK, EIF4E3, NSFL1C,
TTYH2, COL13A1, UBXN7, PLXNA4, PUM1, SPATA18, FMN1, AQP1, ATP6V0D2, IL17RD, UBQLN4, CELSR3, ITGB3, ADGRG6, NRK, RPRD2, TRIM41, ARL2BP, BDH2, INMT, HDAC2, WFIKKN2, ZNF354A, CEP63, GATAD2B,
ZNF658, DIRAS1, SUPT7L, TRIM64, NIPA2, ELOC, MTCH2, BTN3A2, LCOR, NF2, TSC1, C1QTNF2, GNPDA1, AGPAT3, SF3A1, MCF2, PTHLH, ZNF655, UQCR11, CCR2, ZC3H6, EYA3, PTPRE, KLHL8, GABRB2,
TIMM10B, VSIG10, PRP4K, TPPP, CNOT6L, MTM1, AAGAB, ANKRD20A2P, SEC23IP, EDDM3B, COBL, KIAA0930, FKBP9, CPEB4, PNO1, TRAF5, FGFR1OP2, PTGIS, GABRA6, PDK4, CASZ1, GPCPD1, NPL, ARRDC3, TRPS1,
SLA, DHX15, ZNF10, PODXL, SLC1A3, CRHR1, DERL1, BACH2, VAT1L, PCDHA3, BCAT1, PIKFYVE, PCDHA13, SLC9A8, CRPPA, ABHD10, MIA3, ADGRF2P, NSUN7, SYT10, RNF144A, SGK1, MS4A2, PDP2, ZKSCAN7,
PSMF1, SSR1, CREBBP, MPRIP, LPIN1, SPATA13, PDE4D, TGM2, DSP, FBXO22, AMMECR1, ZNF716, PIK3C2B, FAM107B, ADGRG2, OTUD4, UBE2D3, BLNK, ALKBH4, RAI14, EPG5, RIC3, RGS4, ZNF623, KCTD20,
SERAC1, SLC12A3, SGPP1, CAMKK1, RCSD1, CACNA2D4, CYP4F3, WSCD1, KLRD1, ADARB1, EYS, TTC19, MORC4, RPS24, TMEM33, SLC6A6, CHRNG, LPCAT1, LOXL3, AGFG1, PSME3, TRIM44, PCDH7, TNKS, BCL2,
SGCD, RNF8, TFAM, RBM14, ST6GAL2, SPAST, CPNE3, TRPM2, ADAMTS6, MICAL3, GFAP, OXSR1, SCYL2, LONRF2, IYD, KLF12, TEX11, GATD1, PCDHA11, TMEM135, IRF2, CENPN, CCBE1, MYO5C, MRPL19,
SOCS4, MRPL34, ZNF236, ERCC4, MEF2A, ZNF831, DSC1, CYP20A1, FBXL12, UCHL5, NBPF15, NMT1, HEPACAM, OTULIN, MAP2, ZNF493, NKTR, IL18R1, MXI1, SLC25A32, HNMT, PCDHA10, INF2, MRPS27, HAPLN1,
RPL32, SMARCC1, ZNF43, THEMIS, STEAP3, BCL2L14, GFRA1, SIRT5, SLC4A3, TBC1D5, PTPRD, RECQL5, OSBPL3, PAGR1, NFATC3, HIPK1, TIMM22, PEA15, SLC66A2, LRIG3, SYT9, NSL1, STRN3, EPHA5, GNPAT,
RHOJ, TOR1AIP2, BCAS3, PLCXD3, SLC16A12, HIF1A, SUV39H2, MDM2, GSE1, RBM20, DNAJC18, FAM8A1, UNKL, PLRG1, BCCIP, PPTC7, TMEM107, MCM9, H2BC21, ANKRD20A4P, RFTN2, QRSL1, RGL1, DEF8, SH3BGRL2,
MGAT4A, RCC2, GSTM3, BNIPL, FBXO32, TUBGCP4, TBC1D9B, POPDC1, DRC1, ADAMTSL5, PCDH11Y, JAK2, AEBP1, CCPG1, HOXA4, TTC33, ST3GAL1, VIPR2, COX7A2L, GAS7, CENPBD1P, ADCY1, ODF2L, HDAC6, S100A11P1,
TRIM74, METTL9, RNMT, TLL2, ZDHHC3, GRIK3, ZFP14, HRNR, RPL27A, SEMA5A, SV2B, SGK2, DCN, SLC7A11, S1PR3, IL38, WASHC2A, MRPL35, ZNF80, UBXN8, AGPS, ZNF322, RAD23A, XCL2, TTC31,
KCTD18, PRG3, GOLGA2, NFE2L2, TRMT9B, CTSC, TBP, MED17, ANKRD22, KIAA1549, PTGR3, ADAMTS5, AP1S2, KCNK16, AMZ1, PKP1, FMOD, LGALSL, PCDHAC1, ZNF519, FBXL2, LPP, SESTD1, TEDDM1, ANKRD34C,
KDSR, CCDC125, LANCL1, TRAM1, RPS6KA2, REEP1, OSR2, TRIM66, IL22RA1, HNRNPC, TSEN15, GLE1, PRRC2B, XTBD1, GFPT1, ACBD3, SUSD6, CFAP44, GNA13, MIEF1, SENP6, RHD, TIAM1, SDK1, ENTPD7,
DELE1, ULBP2, PSMD1, CARD8, STX16, SH3YL1, ABCC4, CLDN2, UBE4A, DCLK1, THAP6, CPEB3, FGL2, TMEM192, ZNF629, PKIB, TMEM217, NCEH1, ABCF2, STYK1, ST8SIA1, GPI, ACVR2B, COX7B, ROCK1,
TET2, NR5A2, FSD1L, ZNF470, POLE3, TAF1, C1GALT1, CEP97, ASB15, GREM1, METTL8, PCDHA9, BMPR1A, ANK3, NPLOC4, ATG12, ZNF780A, TNRC6B, PDE7A, AKR1B1, ONECUT2, RP9, ZNF407, RPL41, PTPN14,
BCAP31, PCDHA12, FBN2, RIMS4, PRDM10, DTD2, KIAA1210, KIF3B, SMPDL3B, SDHA, PRR11, IL36G, DSTN, ANGPTL1, HEMK1, ZNF516, FBXW2, CLEC12B, SLC19A2, TBC1D22B, ATP11B, CCDC68, TRARG1, IRAK3, KIRREL3,
SRGAP1, HSPA13, B4GALT5, MN1, IMPACT, TULP4, AMOTL1, OGDHL, ARGFX, CLASP2, PAN3, WIPF3, FXR1, AVPR1A, CACNG3, FUT4, OPTN, RPS6KB1, ZDHHC7, LAMP2, CSTL1, SLC25A44, PARD3B, APOBEC3F, ANAPC7,
ZNF595, MRPS14, ZNF578, CYTH4, RIT1, BAG5, OSBP, RIC8B, LCORL, MAPK1, ACTN2, CHST3, PPARA, ZPBP2, RNF212, SETD7, WDFY2, ATP5MF-PTCD1, RNPS1, CEP85, KCTD12, CSTF2T, ZNF235, LMX1A, IP6K3,
SPIRE2, SH2D4B, RIMKLB, ZNF177, GPR26, IL6ST, PRLR, MFAP1, MAST3, ANGPTL6, VPS4B, TMPO, DET1, ZNF562, RORA, ATP8A1, ARV1, ATCAY, MPPED1, CERKL, POP1, SLC60A1, LRRC8C, FN3KRP, PDE6G,
SPIN3, CCNDBP1, TGFBI, ITPR1, ZNF136, EPM2A, TRAF6, TMC1, UBALD2, WARS2, IGF2BP2, ULK1, VDR, ADNP2, WWC2, CERS6, GRIPAP1, HLA-E, M1AP, HOXC13, C4orf33, SRSF6, FBXO25, VEGFC, METTL2A,
USP22, KNG1, ANKRD46, PXMP4, GABRG1, SPRY3, POLH, CREB5, PBX2, ABAT, MOSPD3, YAP1, CDKN1A, DDX6, MSANTD3, SNX33, MASP1, ZXDC, ERRFI1, GABBR1, TRIM58, KCNA7, MADCAM1, MTMR3, NT5E,
NUDT21, GPAM, OTULINL, TNFRSF9, CAB39, GTF3C2, FZD3, IMPG2, PLA2G3, PRRX1, RAB6B, BEAN1, INSR, COPS2, ALX4, GTPBP4, AQP8, LARP1B, YAF2, MOCS1, TAF1C, ARC, TBC1D8B, SAMD8, METTL6,
CBX3, MTUS1, LDLRAD4, RXRA, CENPP, FAM177B, MYO1H, TENT5C, GJA3, MLLT3, LYSMD3, NRIP3, BNIP5, HAUS5, N4BP3, SLC39A3, KCNK10, SCD, VGLL3, SNTB1, SASS6, RIMKLA, CFLAR, PDE8B, MTHFD2L,
ARL11, RHOQ, AVPR2, B3GALT5, PSMB2, SOX6, POU3F2, NEFL, SAR1B, PABPN1, RBBP9, KCNJ14, SLC35G1, HSD17B12, PKN2, PEAK1, CDHR3, STEAP1B, TCF12, CTC1, MAGEA9B, CDKN2B, PPP1R3B, CYP4B1, ZSCAN29,
STAG3L4, RUBCN, PEAR1, SLC2A11, ISX, KLHDC10, DCX, GPATCH2L, STC1, ITPRIPL2, PTPRT, KIF26A, CRHR2, ATAT1, GOLIM4, MVB12B, PCNX4, KIDINS220, PIGK, POGLUT3, RNF19A, CACNB4, ZNF507, DNAJB6, PDGFC,
CSNK1G1, SPOCK2, CHM, SLCO5A1, TRAPPC10, MARS1, NARS1, ANKRD20A1, SLC7A5, GPATCH8, TMEM144, FLVCR1, NR3C1, GAPVD1, RUFY2, NUP210, NIPA1, CDK6, NUDT11, NUDT15, GLYAT, VCPKMT, TMEM92, DPYSL2, NWD2,
RNF220, CDPF1, ANXA3, ZNF280C, CREG2, PEAK3, RPGRIP1L, SH3D19, DHX36, BOLA3, SIM1, HMGA2, PTEN, C6, FMNL3, NAPEPLD, PAFAH2, TM9SF3, KBTBD8, DDX23, DBNL, S100Z, MAP3K2, PPP1R12B, LASP1,
POT1, C1orf115, KBTBD6, RNF168, BTBD9, MSR1, LRRC10, PEX5L, TSHR, RNF103, SLC22A5, CASP7, SHROOM3, ELAVL2, PRKAB2, SFRP1, FAM168B, NCOA7, MAGEB4, MEPCE, PRKAR1A, IRAK4, SNX11, TOMM22, AREG,
SDC3, NFAT5, FLT4, GGCX, PPM1B, CAV2, NAA40, LRP12, COPA, IL10RA, BID, FRMD6, ZNF664, USP35, TOB2, RACGAP1, GNG12, DAAM1, GPN1, MBNL3, GBP4, RBPMS, NDST2, LRRTM3, LILRB2,
PLS3, ANKFY1, TMIE, VANGL2, RAB27B, FREM2, CDCP1, CLIC6, USF3, SURF4, STK3, DEFA4, APC, RNF169, B3GNT5, ZNF33B, GPC4, HOOK3, ZNF705D, RFX6, PLXNA2, MAK16, EZR, AQP4, MTMR12,
SLC30A5, PRUNE2, SKAP1, FXN, SRD5A3, PARD6B, PMM2, C6orf120, POMGNT1, EMP2, FGB, SMCR8, RNF170, CD209, SLC6A14, CYB561D2

Gene set: hsa-miR-556-5p
